GO term: histone acetyltransferase regulator activity
Species: Homo sapiens
Database: Gene Ontology annotations
Description: Binds to and modulates the activity of histone acetyltransferase.
Identifier: GO:0035034
Synonyms: histone acetylase regulator activity
Parent terms: is a enzyme regulator activity
Aspect: molecular function
Evidence codes: IEA electronic annotation

Genes annotated directly (1):
- NAP1L2 (nucleosome assembly protein 1 like 2): enables, IEA
